ligand-gated monoatomic ion channel activity
Homo sapiens, Harmonizome dataset GO Molecular Function Annotations 2025

Link: http://amigo.geneontology.org/amigo/term/GO:0015276
Set type: molecular function
Association: gene-molecular function associations from curated gene annotations
Measurement: association by literature curation

Genes (32):
- ASIC1 (acid sensing ion channel subunit 1)
- P2RX2 (purinergic receptor P2X 2)
- GPRIN1 (G protein regulated inducer of neurite outgrowth 1)
- ZACN (zinc activated ion channel)
- GRIA3 (glutamate ionotropic receptor AMPA type subunit 3)
- CHRNB1 (cholinergic receptor nicotinic beta 1 subunit)
- CHRNA5 (cholinergic receptor nicotinic alpha 5 subunit)
- CNGB1 (cyclic nucleotide gated channel subunit beta 1)
- GRIA2 (glutamate ionotropic receptor AMPA type subunit 2)
- GRIK5 (glutamate ionotropic receptor kainate type subunit 5)
- BEST3 (bestrophin 3)
- PKD1L3 (polycystin 1 like 3, transient receptor potential channel interacting)
- GRIN3B (glutamate ionotropic receptor NMDA type subunit 3B)
- CNGA3 (cyclic nucleotide gated channel subunit alpha 3)
- CHRNB4 (cholinergic receptor nicotinic beta 4 subunit)
- GRIN2B (glutamate ionotropic receptor NMDA type subunit 2B)
- GRIA1 (glutamate ionotropic receptor AMPA type subunit 1)
- TRPV1 (transient receptor potential cation channel subfamily V member 1)
- ANXA6 (annexin A6)
- CHRNA3 (cholinergic receptor nicotinic alpha 3 subunit)
- GABRA5 (gamma-aminobutyric acid type A receptor subunit alpha5)
- PKD2L1 (polycystin 2 like 1, transient receptor potential cation channel)
- CHRNB2 (cholinergic receptor nicotinic beta 2 subunit)
- BEST2 (bestrophin 2)
- ASIC3 (acid sensing ion channel subunit 3)
- GABRB1 (gamma-aminobutyric acid type A receptor subunit beta1)
- GLRA1 (glycine receptor alpha 1)
- P2RX5 (purinergic receptor P2X 5)
- CHRNA4 (cholinergic receptor nicotinic alpha 4 subunit)
- GRIK4 (glutamate ionotropic receptor kainate type subunit 4)
- GRIA4 (glutamate ionotropic receptor AMPA type subunit 4)
- GABRA2 (gamma-aminobutyric acid type A receptor subunit alpha2)
